Gene set: myotome development
Species: Danio rerio
Database: FishEnrichr library Phenotype GeneRIF Predicted zscore
Set type: genes predicted for the term from their co-expression with genes already linked to it

Genes (89):
ajuba akt2 alcamb amotl2a apela arf1 bms1 cdh2 cdkn1ca cdx4 cemip2 cers2b col18a1a cyp26a1 dlc dld dlx3b dmd dpy30 efnb2b ephb4b etv4 fabp2 fbl fbn3
fgf3 fgf4 fgf8a fgfr1a flncb foxa2 foxa3 foxc1a frem1b fzd7a gar1 gata5 gata6 gli2a gpc4 greb1 her1 her8a hes3 hmcn2 hoxb1a hoxc9a hoxd4a hspb1 igf2bp1
ism1 lama1 lamb1a meox1 met msgn1 myf5 net1 nkx2.7 nog1 nom1 nop10 olig4 pard6gb pes1 plod1a prdm1a prdm5 prickle1a ptch2 rarab rax ripply1 rock2a ryk
sec31a selenoh smo sox21a sp9 sulf1 tfap2c unc45b vclb wls wnt3a wnt5b yap1 ybx1
